GO term: cell surface receptor signaling pathway via JAK-STAT
Species: Caenorhabditis elegans
Database: Gene Ontology annotations
Description: A cell surface receptor signaling pathway in which ligand binding causes the receptor to dimerize, bringing the receptor-associated JAKs into close proximity. The JAKs then phosphorylate and activate each other on tyrosine residues.This leads to the activation of associated STAT protein, causing the STATs to dissociate from the receptor, translocate to the nucleus. The pathway ends with regulation of target gene expression by STAT proteins.
Identifier: GO:0007259
Synonyms: JAK-STAT signal transduction; receptor signaling pathway via JAK-STAT
Parent terms: is a cell surface receptor signaling pathway via STAT
Aspect: biological process
Evidence codes: IBA biological aspect of ancestor

Genes annotated directly (3):
- sta-1 (Signal transducer and activator of transcription 1): involved in, IBA
- T12G3.2 (CULLIN_2 domain-containing protein;Protein kinase domain-containing protein): involved in, IBA
- sta-2 (Signal transducer and activator of transcription b): involved in, IBA
